# protein insertion into mitochondrial inner membrane from matrix

Organism: Arabidopsis thaliana
Source: Gene Ontology annotations
Aspect: biological process
Evidence codes: IBA biological aspect of ancestor

The process in which a protein is incorporated into the mitochondrial inner membrane from the matrix side. This includes membrane insertion of newly synthesized mitochondrially-encoded proteins, and insertion of nuclear-encoded proteins after their import into the mitochondrial matrix.

Genes annotated directly: involved in, IBA (5):
- AT1G65080 (Membrane insertion protein, OxaA/YidC with tetratricopeptide repeat domain-containing protein)
- AT2G46455 (OxaA/YidC-like membrane insertion protein)
- AT3G44370 (Membrane insertion protein, OxaA/YidC with tetratricopeptide repeat domain-containing protein)
- OXA1 (inner membrane OXA1-like protein)
- OXA1L (inner membrane protein OXA1-like protein)

Identifier: GO:0032979
Synonyms: insertion of proteins into the mitochondrial membrane from the inner side; protein insertion into mitochondrial inner membrane from matrix side; protein insertion into mitochondrial membrane from inner side
Parent terms: is a inner mitochondrial membrane organization; is a protein insertion into mitochondrial membrane
